Organism: Xenopus tropicalis
Source: Alliance of Genome Resources disease annotations
Evidence codes: IEA electronic annotation

Associated genes (1):
- cd3e (CD3e molecule): implicated via orthology, IEA based on CD3E (Hsa)

Disease: immunodeficiency 18
A primary immunodeficiency disease characterized by onset in infancy or early childhood of recurrent infections with variable severity that has material basis in homozygous or compound heterozygous mutation in the CD3E gene on chromosome 11q23.3.
Identifier: DOID:0111971
Synonyms: CD3-epsilon deficiency; IMD18; immunodeficiency due to defect in CD3-Epsilon
Parent terms: is a autosomal recessive disease; is a primary immunodeficiency disease
